Organism: Caenorhabditis elegans
Source: WormEnrichr library InterPro Domains 2019
Set type: genes whose proteins contain a domain or belong to a family

Genes (13):
blmp-1, lin-59, mes-2, mes-4, met-2, set-1, set-2, set-23, set-25, set-26, set-3, set-4, set-9

Set: SET domain
